# Pax3 (paired box 3) (part 1 of 3)

Organism: Mus musculus
Source: UniBind robust binding sites
Method: ChIP-seq peaks with a well-placed motif match, within 1000 bases of a transcription start site; from most of the collection's experiments

Genes with a site, most supported first (6454):
ENSMUSG00000101224, Gm37644, Sde2, Zc2hc1b, Gtf3c6, ENSMUSG00000065870, Snord3a, Gm24917, Gm28373, Gm21971, Tnk2, Cenpq, Mmut, Scn2a, Metap1, ENSMUSG00000106871, Gm18988, Gm28501, Gm29188, Rnasel, Sec16b, ENSMUSG00000086350, Cox20, Lin28b, Csnk1g2,
BC025920, Mterf2, Abtb3, Ube2n, ENSMUSG00000112716, Gm48435, Cnpy2, Erbb3, Mtmr3, Lsm11, Alkbh5, Mpdu1, Mir1934, Tsr1, Sgsm2, Wdr81, ENSMUSG00000095969, Rpl23, Smarce1, Hdac5, Mir8101, Ccdc43, ENSMUSG00000043993, Dus1l, Rab10os,
Pnpla8, Gm47096, Eapp, 4930404H11Rik, Fam161b, Coq6, Slirp, ENSMUSG00000079036, Atg2b, Gskip, Klf6, Gm47157, Card19, Higd2a, Nop16, Ddx41, ENSMUSG00000114633, Gm48397, Fancc, Gm48876, Zswim8, Lrp10, ENSMUSG00000115767, Dcaf11, ENSMUSG00000053588,
Mphosph8, Btf3-ps18, Sorbs3, Gtf2f2, Gm30246, Ipo5, Zfr, Myo10, Eif3h, Eif3d, Enthd1, Rbx1, AU015336, Rabl3, Gtf2e1, Naa50, Atp6v1a, Atp5po, ENSMUSG00000087190, Mrpl18, Tcp1, Lix1, Fkbp5, Zbtb12, Ddx39b,
Gm22589, Trim26, Hsp90ab1, Mpnd, ENSMUSG00000117509, Socs5, ENSMUSG00000088804, Smad4, Atl3, 1110059E24Rik, Abhd17b, Pi4k2a, Entpd7, Ndufb8, Sfxn4, Optn, Tubb4b, Surf6, Surf2, Surf1, Prdm12, ENSMUSG00000085224, Golga2, Swi5, Lhx6,
Gm13556, Atp5mc3, Frmd5, Snai1, Rbm38, ENSMUSG00000106584, Iqgap3, Anp32e, Vps45, H4c14, Gm38227, Adh5, Pdlim5, Cryz, Tyw3, Fam110b, Tzmp1, Topors, 5730488B01Rik, Nfyc, Cap1, Mrps15, Stk40, Zmym4, Snora73a,
Snhg3, Srsf10, Eno1, Acot7, Hes3, Lias, Rpl9, Cracd, ENSMUSG00000103529, Mtf2, Alkbh2, ENSMUSG00000094377, ENSMUSG00000096243, Psph, Cct6a, Pdk4, Rny1, Serbp1, Mrpl35, Kdm5a, Gm5112, Rps19, Rab4b, Zfp382, Cox7a1,
1700020L13Rik, Wdr62, Plekhf1, Vrk3, Zfp473, Dbp, Sema4b, Fchsd2, Atg16l2, Tmem41b, Coq7, Dctpp1, Wdr11, Tssc4, Gm7461, Gm6410, Eif4ebp1, Trmt1, Gm35850, ENSMUSG00000110710, Adat1, Gan, Mphosph6, ENSMUSG00000074065, Slc7a5,
ENSMUSG00000074052, Zfp317, Tyk2, Keap1, Kri1, ENSMUSG00000111232, Snx1, Tcf12, Rfx7, 4930509E16Rik, Irak1bp1, Pik3cb, Slc35a2, Ftsj1, Sgk3, Gm38249, Il18rap, Als2, ENSMUSG00000102549, ENSMUSG00000094655, Tmbim1, Gm28199, Serpinb10, Lmod1, Dnm3os,
Mir199a-2, Mpc2, Dcaf6, Coq8a, Lin9, Rrp15, ENSMUSG00000097784, Angel2, Fbxo30, ENSMUSG00000097007, Moxd1, ENSMUSG00000097742, Gm47594, Rrp1, Pwwp3a, Gm29674, Gm19090, Gm30539, Gm11958, Gm25142, Ddx56, Pno1, Dnaaf10, Lyrm7, Ulk2,
Gm12273, Kcnab3, Trp53, Gm16075, Wsb1, ENSMUSG00000064856, Ddx52, ENSMUSG00000088230, ENSMUSG00000099291, ENSMUSG00000104856, Utp18, Mbtd1, Pyy, Plekhm1, Pecam1, Milr1, ENSMUSG00000087393, Sphk1, Sphkos, Dtnb, ENSMUSG00000092931, Sgpp1, Med6, Acot3, Gm47415,
Gm10433, Rcor1, Brf1, 9230104M06Rik, Dip2c, Tubb2b, Cks2, Zfp367, Gm47513, Ptdss1, Mterf3, Ecd, Fam149b, Tmem260, Mbnl2, Trio, Spatc1, ENSMUSG00000092920, ENSMUSG00000115946, Slc25a17, Lztr1, Synj1, Ube2i, Stk38, Gm19412,
Pfdn6, Wdr46, ENSMUSG00000089849, Tbc1d5, AU016765, Eml4, Gm49967, Ndfip1, Tcerg1, Tcf4, Dym, Vps13a, ENSMUSG00000046388, Gm50114, Cdc37l1, Gm6967, Taf5, Lrrc8a, Dolpp1, Ciz1, Gm35202, Gm27197, Pkp4, Fnbp4, Arhgap1,
Zfp408, Alkbh3, Cd59b, Golm2, Gm14019, Cdk5rap1, Adnp, Sall4, Prpf6, Atp11b, Anxa5, 1810062G17Rik, Mir7009, Mir8120, Mfsd1, Chtop, Them5, Gabpb2, Gm16740, ENSMUSG00000097299, ENSMUSG00000097539, Eeig2, ENSMUSG00000105469, ENSMUSG00000087877, Asph,
ENSMUSG00000092724, Ufl1, Aptx, Rps15a-ps8, Haus6, Tm2d1, ENSMUSG00000088548, Zfyve9, Dmrta2, ENSMUSG00000085256, ENSMUSG00000095676, Adprs, Zmym6, Zscan20, Gm13076, Spsb1, Gm42450, Zfp513, Nsd2, Htt, Grpel1, 2210406O10Rik, Ncapg, 1600023N17Rik, Cenpc1,
2010109A12Rik, Ccni, ENSMUSG00000090468, Sbds, Tyw1, Mlxipl, Pop7, 9130604C24Rik, Gpc2, Stag3, Gm43720, Hoxa11, ENSMUSG00000098435, ENSMUSG00000098683, ENSMUSG00000098717, ENSMUSG00000098969, Bola3, Paip2b, Mir6376, Ruvbl1, Klf15, Gm44117, Brk1, Tmcc1, H4c16,
Gm43969, Tm7sf3, Sinhcaf, Gm20715, Rps5, Ercc2, Nectin2, Ggn, Zfp568, Mtmr10, Gm45212, Zfp688, Plekha1, ENSMUSG00000086108, Pnpla6, Tti2, Snord13, Stox2, Sh2d4a, Inpp4b, Mri1, Ciao2b, Osgin1, Trim67, Mtmr2,
Spc24, Phldb1, Pkm, Gm36033, Atosa, Ibtk, ENSMUSG00000103715, Tfdp2, Ackr4, Arpp21, Cnot10, Gripap1, Pgk1, Txlng, Cops5, Cspp1, Eya1, Gm38157, Neurl3, Sema4c, Mgat4a, Mrps9, Ppil3, Nif3l1, Ube2f,
Ankmy1, C230024C17Rik, ENSMUSG00000088618, Rxrg, ENSMUSG00000092085, Rgs7, Cep170, ENSMUSG00000097107, Hddc2, Zbtb24, Cd164, ENSMUSG00000084635, Nus1, Gm47897, Rhobtb1, A930033H14Rik, Ccdc6, Zwint, ENSMUSG00000084622, Mcm3ap, Ybey, Pofut2, Gm10941, Mknk2, Apba3,
Mrpl54, Gm16104, Txnrd1, Gm38560, ENSMUSG00000089146, Gm47708, Csrp2, 4933440J02Rik, Frs2, Cand1, Grip1, Mars1, ENSMUSG00000098057, Nab2, ENSMUSG00000040195, Smarcc2, Mir8105, Pym1, Sfi1, Znrf3, Usp34, Ranbp17, Rack1, Gm25296, Snord96a,
Kif3a, A430108G06Rik, Hand1, Pigl, Zfp287, Gm12305, Borcs6, Polr2a, Zfp3, Coro6, ENSMUSG00000086474, Crlf3, Zfp207, Ap2b1, Rnft1, ENSMUSG00000098943, ENSMUSG00000105025, ENSMUSG00000088184, Mrpl27, Eme1, Mir6927, Psmb3, Rpl19, Med24, Krt10,
Hexim2, Taco1, ENSMUSG00000085255, Amz2, ENSMUSG00000103287, Adi1, Gm22973, Pals1, Acot2, Gm48709, Sel1l, Gm48296, Rps6ka5, B830012L14Rik, Ncapg2, D430020J02Rik, ENSMUSG00000053499, Ripor2, Dsp, Tfap2a, Tbc1d7, Cap2, ENSMUSG00000114752, ENSMUSG00000097375, ENSMUSG00000113257,
Gm47602, ENSMUSG00000089854, Poc5, Gm35215, ENSMUSG00000097828, ENSMUSG00000114730, Gm47851, Hcn1, Il17rd, Hnrnpc, Abhd4, Homez, Mdp1, Parp4, Cpap, ENSMUSG00000057913, Polr3d, Mir320, 1700108F19Rik, Gm49003, Gm48954, Tars1, Gm15941, Zhx2, Vps28,
Myh9, Atf4, Tob2, Parvb, Hdac10, Dennd6b, Tns2, Rogdi, Lsg1, ENSMUSG00000116617, Meltf, Fbxo40, Trmt10c, Lnp1, Cldnd1, ENSMUSG00000107073, Jam2, Map3k7cl, Mis18a, Gm49722, Zbtb21, ENSMUSG00000068120, Gm26595, Ppp2r1a, Gm49761,
Mrpl28, Pacsin1, Brpf3, ENSMUSG00000117007, Pknox1, ENSMUSG00000093323, Pdxk-ps, Clic1, ENSMUSG00000096022, Ddah2, ENSMUSG00000096425, Micos13, Ankrd12, Ltbp1, Heatr5b, Gpatch11, Cdc42ep3, Galm, Gm50091, Pfdn1, Ankhd1, Fech, Nedd4l, Haus1, Rttn,
Mir6359, Mrpl21, Ighmbp2, Dpp3, Scyl1, Ints5, Zng1, ENSMUSG00000114235, Tnks2, Gm45352, Gm13191, Gm13293, Entpd8, Agpat2, Pomt1, ENSMUSG00000086216, Slc25a25, Gm37169, Rnd3, Gm14463, Lgr4, Ehd4, Cops2, Galk2, Ciao1,
Tmem127, Stk35, Snrpb, Macrod2, Dstn, Pygb, Elmo2, Ripor3, Gm14236, Rpl31-ps15, Slc33a1, Ccnl1, Gm37305, Arhgef2, Ltap1, Ubap2l, Gm23723, Gm43712, Sprr2g, Adamtsl4, Rhoc, Amigo1, Gm43072, Gm42876, ENSMUSG00000106515,
Usp33, Rab2a, Rad54b, Rpp25l, Zfp189, Mrpl50, Yars1, S100pbp, Txlna, ENSMUSG00000077323, Gm28872, Stmn1, ENSMUSG00000092812, Arhgef10l, Rcc2, Crocc, Necap2, Tomm7, Abhd1, Eif2b4, Snx17, Lrpap1, ENSMUSG00000029089, C130083M11Rik, 4932441J04Rik,
Gm42639, Snora26, ENSMUSG00000106282, Gm43515, Hsd17b11, Triap1, Gatc, Anapc5, Aacs, Ran, Vkorc1l1, Ift22, Lfng, Gm43703, Ccz1, Lnx2, Polr1d, Asb4, Atp6v0a4, Braf, Epha1, Hoxa5, Fkbp14, E230016M11Rik, Gadd45a,
Dysf, Gm7545, Tmf1, Lmcd1, Bcl2l13, Ipo8, 2610017A05Rik, Amn1, Ptprh, Tmem238, Sae1, Opa3, Irgq, Gm53033, Bckdha, Exosc5, Sipa1l3, Ptov1, Gm44682, Tm6sf1, Thap12, ENSMUSG00000086477, Rpl27a, Polr3e, Ubfd1,
Ears2, Dctn5, Palb2, Prr14, Kcnq1ot1, Myo16, Mcph1, Mrps31, Gm45453, Lsm1, Bag4, Rnf122, Dctn6, ENSMUSG00000109930, Lpar2, Isyna1, Gm45293, Nup93, Cnot1, Got2, Nae1, Ca7, Ist1, Glg1, Mon1b,
Crispld2, Fsaf1, Gnpat, ENSMUSG00000110562, Dync2h1, ENSMUSG00000111540, Septin7, Stt3a, Gm26787, Scn3b, Chrna5, Commd4, Gm34424, ENSMUSG00000095738, ENSMUSG00000095892, Clpx, ENSMUSG00000093074, Gk5, Cdc25a, Nktr, Gpkow, Maoa, Klhl15, Snx12, Ogt,
Rnf128, Stau2, Eloc, D030040B21Rik, ENSMUSG00000103001, Imp4, Vma22, Gm28306, Gm37068, Gm42417, Mrpl30, Mitd1, Rnf149, Akap19, Hspd1, Hspe1, Satb2, Sgo2a, Ndufb3, Hycc2, Wdr12, Cyp20a1, Ino80d, Ino80dos, Myl1,
ENSMUSG00000093956, ENSMUSG00000093843, Xrcc5, Zfp142, Bcs1l, Wdfy1, ENSMUSG00000104497, Mrpl44, Cul3, Cops7b, Usp40, Ubxn4, Gm10188, Rgs2, Rgs16, Gm37115, Gm37119, Gm32569, Sft2d2, Mgst3, Hsd17b7, 3110045C21Rik, Atf6, ENSMUSG00000053925, Alyref2,
ENSMUSG00000094668, ENSMUSG00000091993, Dusp23, Sdccag8, Drc8, Psen2, Gm31728, ENSMUSG00000054135, Gm38332, 2010103J01Rik, Atf3, ENSMUSG00000094131, Utp25, Cd34, Esr1, Adat2, Pex3, Gm24343, Gm48844, Pde7b, Gm47843, Arg1, Epb41l2, Lama2, ENSMUSG00000046463,
Marcks, Slc60a2b, ENSMUSG00000097890, Pdss2, Vps26a, Jmjd1c, Egr2, ENSMUSG00000112619, Rab36, Med16, ENSMUSG00000095023, Ndufs7, Tcf3, Oaz1, Gadd45b, Map2k2, Zbtb7a, Hmg20b, Tle5, 1500009L16Rik, Ckap4, Usp44, Epyc, LOC118567817, Nav3,
Krr1, Cnot2, Gm31593, D630029K05Rik, Gm32235, Ppm1h, Mir8104, Tspan31, A730063M14Rik, Arhgef25, Pan2, Nabp2, Rps26, Pgam2, Nudcd3, A730071L15Rik, Ogdh, Snora9, Snhg15, Bod1, Ccng1, Cnot6, Anxa6, Drg2, Gm45605,
Rangrf, Snord118, Gm12306, Tmem102, Mink1, 4930544D05Rik, Zzef1, Cyb5d2, Timm22, Ssh2, ENSMUSG00000070354, Evi2a, Nle1, Slfn14, Taf15, Chct1, Ska2, Prr11, ENSMUSG00000096205, Akap1, Ankrd40, Hoxb6, ENSMUSG00000085586, ENSMUSG00000093004, Pcgf2,
Wipf2, Cdc6, Gm11940, Krtap4-25, Gm12347, Stat3, Coasy, ENSMUSG00000065944, Dusp3, Cfap97d1, Tmub2, Ubtf, Gpatch8, 2410004I01Rik, Cep95, Nherf1, Rhbdf2, Birc5, Pycr1, Dcxr, Fasn, Asxl2, 1110002L01Rik, 5033421B08Rik, Ttc32,
Rdh14, Smc6, Gen1, 1700020D12Rik, Prkar2b, Hdac9, ENSMUSG00000064489, ENSMUSG00000064663, Egln3, ENSMUSG00000096349, Gemin2, Daam1, ENSMUSG00000097729, Rbm25, Dlst, Nrxn3, Glrx5, ENSMUSG00000113722, Gm27528, Zfyve21, Xrcc3, Gtpbp4, Heatr1, Lgals8, Edaradd,
ENSMUSG00000113440, H3c8, Acot13, Tdp2, Gm11352, 4930579J19Rik, Kif13a, Nhlrc1, Rnf44, Caml, Spock1, Platr25, ENSMUSG00000096098, Zfp457, Zfp738, Ube2ql1, Arrdc3, Mef2c, Rasa1, ENSMUSG00000095933, ENSMUSG00000089940, Gfm2, Nsa2, Gm48090, Fcho2,
Gm807, Srek1, Nln, Sgtb, Adamts6, Snx18, Mocs2, Pelo, Gm10734, ENSMUSG00000084541, Gm47743, Dcp1a, Uqcc5, ENSMUSG00000115311, Drgx, Psmc6, ENSMUSG00000115410, Chd8, Gm43766, Traj24, Mmp14, Pabpn1, Pspc1, Gm33472, Dleu2,
ENSMUSG00000098626, Mtmr9, Fbxo16, Bnip3l, Htr2a, Dnajc15, Vwa8, Wbp4, Elf1, Gpr180, ENSMUSG00000087221, Cdh6, Marchf6, 4930592A05Rik, Cox6c, Pabpc1, Ywhaz, Gm16137, Gm49210, Gm24041, Tmem65, ENSMUSG00000116498, ENSMUSG00000115693, Ccdc166, Dgat1,
Cpsf1, 1110038F14Rik, Gm49540, Ift27, Gm49694, Gga1, Mir6956, Xpnpep3, Rangap1, Smdt1, Kif21a, Prickle1, Lmbr1l, Tuba1b, ENSMUSG00000116223, Letmd1, Cbx5, Gm37322, ENSMUSG00000005983, Ift38, ENSMUSG00000103481, Ubald1, Hapstr1, Spidr, Yars2,
Hira, Mrpl40, Abcc5, Senp5, E130310I04Rik, Ndufb4, ENSMUSG00000116788, Adamts5, Cfap298, ENSMUSG00000116607, Mrps6, Slc5a3, Gm49711, Arid1b, Qki, Prkn, Pacrg, Gm49959, Elob, Amdhd2, Traf7, Snord60, Rab26os, Mrps34, Eme2,
Telo2, Uqcc4, Mettl26, Gm20468, Rpl10a, Gm49889, ENSMUSG00000117575, U2af1, Ly6g6e, Ddr1, ENSMUSG00000093921, ENSMUSG00000106106, ENSMUSG00000118642, Cul7, Kpna2-ps, Ubxn6, Mir7b, A230051N06Rik, Ndufa11, Vmac, Khsrp, Gm49856, Txndc2, ENSMUSG00000117229, Tgif1,
Gm9320, ENSMUSG00000090168, ENSMUSG00000088193, Prepl, Camkmt, Esco1, Stard4, Pkd2l2, Cdc23, ENSMUSG00000118358, Pura, Fgf1, Gm5095, Tnfaip8, Zfp608, Gm4221, ENSMUSG00000084642, Oacyl, Elac1, Smad2, Slc14a1, Gm50347, Zfp516, Chka, Klc2,
ENSMUSG00000117710, Gm16538, Malat1, Gm37376, ENSMUSG00000098865, Syvn1, Cdca5, Zfpl1, Sac3d1, Pygm, Nxf1, Sdhaf2, Anxa1, ENSMUSG00000098739, Cstf2t, Sgms1, Gm29863, Stambpl1, Kif11, Gm23300, Mrpl43, Twnk, Npm3, Gm15491, Armh3,
4930505N22Rik, Pitx3, ENSMUSG00000092966, Itprip, Fam171a1, Rsu1, Gm13270, Arhgap21, Gm13375, Pdss1, ENSMUSG00000069136, Hnmt, Anapc2, Ssna1, Tmem250, Inpp5e, Brd3, Mrps2, Miga2, St6galnac6, Psmd5, Dab2ip, ENSMUSG00000085201, Zeb2, Zeb2os,
ENSMUSG00000098367, ENSMUSG00000099117, ENSMUSG00000085357, 1700057H21Rik, Gm13490, Baz2b, Cers6, Phospho2, Cfap210, Rapgef4, Ola1, Zfp385b, Timm10, Kbtbd4, Ndufs3, Nat10, Knl1, Mapkbp1, Mapda, Wdr76, Mfap1a, Spg11, Sema6d, ENSMUSG00000087056, Mertk,
Zc3h6, Polr1b, Dnaaf9, Slc23a2, Gm14051, Tmx4, ENSMUSG00000085504, Gm5535, Defb36, Zfp335, Zfp335os, Slc35h1, Trp53rkb, Gm14321, Gm14271, ENSMUSG00000099106, Ppp1r3d, Fam217b, Rtel1, Zfp512b, Fabp5, Tbl1xr1, Tnik, Mynn, Smad9,
Gm38326, Ssr3, Rsrc1, Lrrc77, Map9, Fbxw7, Mrpl24, Dpm3, Pygo2, Them4, Psmb4, Sema6c, Ensa, Ca14, ENSMUSG00000093507, ENSMUSG00000095701, Lix1l, Sec22b, Gm15999, Tbx15, Ampd2, Gm12524, Tmem167b, Gm43158, 4930447N08Rik,
Synpo2, Snora24, ENSMUSG00000104960, Lef1os1, Gm23196, ENSMUSG00000097911, Nfkb1, Trmt10a, Mttp, Rap1gds1, Bmpr1b, ENSMUSG00000106416, Znhit6, Gm42949, Miga1, Srsf11, Wls, Tmem68, Tgs1, Tmem64, ENSMUSG00000094344, Cnr1, Akirin2, Nfx1, Ccdc107,
Pax5, Gabbr2, ENSMUSG00000098518, Txndc8, Svep1, Gm11266, ENSMUSG00000086413, Junos, Usp1, Itgb3bp, 0610043K17Rik, Pde4b, Gm12802, Magoh, Scp2, ENSMUSG00000028700, Ccdc163, Mmachc, Rps8, Gm26330, Snord55, ENSMUSG00000094405, ENSMUSG00000096280, Ctps1, Sf3a3,
Gm12935, Nhsl3, Bsdc1, Ccdc28b, Tmem39b, Pef1, Arid1a, Pafah2, Tmem50a, Id3, Usp48, Iffo2, Gm13031, Clcnka, ENSMUSG00000086061, Fbxo6, Exosc10, Camta1, Pex10, Ssu72, Gm29254, Lrrc17, Rbm33, Ift172, Nelfa,
Tbc1d14, Bloc1s4, Gm43701, Qdpr, Dhx15, 9230114K14Rik, Gm43706, 1700019F05Rik, Ppat, Paics, Ythdc1, Grsf1, Gm43086, ENSMUSG00000096726, Art3, Nup54, Atp5me, ENSMUSG00000118523, Idua, Ficd, Prkab1, Aldh2, Gm42879, Fam216a, Gpn3,
Gm38102, Ogfod2, ENSMUSG00000085433, Snrnp35, Atp6v0a2, Ubc, Gm10382, Gm40330, Castor2, Gm15627, Rcc1l, B230377A18Rik, Abhd11, Col26a1, Zfp157, Mad1l1, Radil, Fbxl18, Zfp655, ENSMUSG00000108207, Gm43690, Gm24536, Gm13725, Copg2, Lncpint,
Nup205, Creb3l2, Luc7l2, Rny3, Osbpl3, Evx1os, Cpvl, Lsm5, Lancl2, Mob1a, Vax2os, ENSMUSG00000098591, Cct7, Isy1, 4930511E03Rik, Arl6ip5, Tada3, Arpc4, Gm44079, Washc2, 9530062K07Rik, Ing4, Gm44597, Fkbp4, Gm10069,
Olr1, Etv6, Crebl2, Etnk1, Irag2, Tsen34, Mboat7, Rdh13, Ube2s, Zscan22, Napa, Dact3, 9330104G04Rik, Calm3, Pinlyp, Xrcc1, Hnrnpul1, Zfp74, Rbm42, 1700028J19Rik, 2410002F23Rik, Gm28496, Rpl13a, Fut2b, Sphk2,
Rpl18, Nomo1, ENSMUSG00000109962, Tmem86a, Gm45474, Gm44822, Gm45001, Gm44937, Chsy1, Gm39027, AU020206, Polg, ENSMUSG00000108599, Zfp710, Gm15880, Platr32, Ddias, Prcp, Gm15413, Pak1, Anapc15, Rrp8, Eif3f, Wee1, Rps15a,
Gm10155, Bola2, Slx1b, Mylpf, Tbc1d10b, Sec23ip, Gm44672, Gm44892, ENSMUSG00000109843, ENSMUSG00000109834, Adgra1, BC024386, Mcoln1, ENSMUSG00000110245, Gm45592, Cdc16, Vps36, Gpat4, Gm26714, Plpbp, ENSMUSG00000091154, Brf2, Mak16, ENSMUSG00000086190, Ing2,
Galntl6, Clcn3, Palld, Ints10, Ndufa13, Tssk6, Yjefn3, Ell, Colgalt1, Calr3, 1700030K09Rik, Rbmxl1, Lsm6, Elmod2, Ddx39a, Ier2, Gadd45gip1, ENSMUSG00000118643, Lonp2, Adcy7, Mt2, Gm45774, Herpud1, Gm15890, Gm45258,
Cyb5b, Ap1g1, Snai3, Piezo1, Mir5618, Gm17571, Sesn3, Gm47214, Cdkn2d, Anln, Gm31408, ENSMUSG00000103259, Hspa8, Hyou1, ENSMUSG00000111088, Gm47232, Atp5mg, Gm17099, Dixdc1, Alg9, Acat1, ENSMUSG00000052143, Glce, Mir5133, Rpl4,
Zwilch, Tipin, Trip4, Mir190a, C2cd4a, Gm20649, Mapk6, 4933433G15Rik, Mlip, Slc9a9, U2surp, Gm28424, Xrn1, ENSMUSG00000097777, ENSMUSG00000102097, 1600029I14Rik, Pccb, ENSMUSG00000065466, Hemk1, Ifrd2, Gm16343, 4921523L03Rik, Gmppb, Cmtm6, Myd88,
Acaa1a, Rbm3, Bcor, Ddx3x, Upf3b, L1cam, Rpl10, ENSMUSG00000081938, Prps1, Msl3, Mrpl15, Tcea1, Gm16041, Atp6v1h, ENSMUSG00000090031, Gm24765, ENSMUSG00000079671, ENSMUSG00000088916, Gm15818, ENSMUSG00000102356, ENSMUSG00000088153, Gm15603, Cpa6, Gm23169, Ncoa2,
Gm38319, Lactb2, Xkr9, Gm37509, Gm28095, Gm38342, Ube2w, Ly96, ENSMUSG00000099899, Pi15, Mcm3, Gm20587, Gm28064, ENSMUSG00000102766, Mir30a, Ogfrl1, Col19a1, Gm10222, Gm28439, Gm28437, Gm28438, Lmbrd1, Gm37906, Gm38173, Dst,
Gm5266, Uggt1, Kansl3, Fam178b, Tsga10, Gm26805, Lipt1, Txndc9, Gm3617, Cnot11, Il1r1, Il1rl2, Il1rl1, ENSMUSG00000102676, Slc67a2, Tpp2, Poglut2, Bivm, Ercc5, Gm38211, Col5a2, Wdr75, ENSMUSG00000084817, Gm18303, Gm8357,
Gm17767, Gm29453, Gm28323, Myo1b, Gls, Nab1, Asnsd1, Gm28551, Asdurf, Stk17b, Pgap1, 4930444A19Rik, Sf3b1, ENSMUSG00000103030, Mob4, ENSMUSG00000061863, Rftn2, ENSMUSG00000097649, Mars2, Kctd18, Bzw1, ENSMUSG00000100202, Gm20257, Cflar, Trak2,
Stradb, Bmpr2, Fam117b, Gm11576, Eef1b2, Ndufs1, ENSMUSG00000098850, Gm28980, ENSMUSG00000100437, Rpl31-ps24, Idh1, Rpe, Gm38387, Atic, ENSMUSG00000094050, Smarcal1, Rpl37a, Mir1928, Gm29358, ENSMUSG00000093155, Cdk5r2, Glb1l, Stk16, ENSMUSG00000099204, Dnpep,
Stk11ip, Farsb, Acsl3, Utp14b, Rhbdd1, Gm28884, Gm45908, Pde6d, Eif4e2, Atg16l1, Ugt1a7c, Ugt1a6a, Ugt1a1, Hjurp, Gm38130, Platr5, 1700067G17Rik, Gm28721, Cops8, Gm36970, Col6a3, Hes6, Gm29101, Hdac4, Otos,
Gpr35, Farp2, Dtymk, Gin1, Ppip5k2, B230216N24Rik, Zcchc2, Gm7160, ENSMUSG00000100247, Bcl2, Kdsr, Vps4b, Gm28189, Nifk, Gm26080, Rnu4atac, ENSMUSG00000107722, Gm37745, Gm37174, Ddx18, Dpp10, Gm28706, Lypd1, Mgat5, ENSMUSG00000099760,
Mir128-1, Gm25549, Dyrk3, Nucks1, Elk4, ENSMUSG00000101549, Dstyk, Rbbp5, 6030442K20Rik, Ppp1r15b, Gm26616, Zbed6, Zc3h11a, Gm38140, Klhl12, Gm37935, Rabif, Arl8a, Timm17a, Tmem9, Camsap2, Ddx59, 9230116N13Rik, ENSMUSG00000097113, Gm24086,
ENSMUSG00000097448, Gm5833, Gm37045, Dennd1b, Gm43544, Gm37655, Aspm, B3galt2, Cdc73, Ptgs2os2, Gm37764, Prg4, Hmcn1, Rnf2, Edem3, Tsen15, Gm15479, Rgl1, Nmnat2, Mr1, Stx6, BC034090, Acbd6, Tor1aip1, Tor1aip2,
Gm37088, ENSMUSG00000103289, ENSMUSG00000073528, Gm24719, Gm24988, Rc3h1, Zbtb37, Gas5, Gm37634, Klhl20, Suco, Gm22671, Scyl3, Sele, Slc19a2, ENSMUSG00000103383, Gm18186, Gm18407, Creg1, Pou2f1, Gm26665, ENSMUSG00000103400, Aldh9a1, Nuf2, Gm18900,
Uap1, Gm37748, Dusp12, Gm26620, Dedd, Igsf8, Tagln2, Or10j5, Ifi208, Gm7871, Ifi204, Ifi211, Or10aa3, Or6n1, Fh1, Exo1, Gm15423, Gm37463, Adss2, Gm38300, Smyd3, Tfb2m, Cnst, Ahctf1, ENSMUSG00000073486,
Acbd3, Cnih4, Gm37018, Srp9, Capn2, Gm37542, ENSMUSG00000103451, Gm37223, Gm38251, Eprs1, ENSMUSG00000097261, ENSMUSG00000104394, Cenpf, ENSMUSG00000097845, ENSMUSG00000103776, ENSMUSG00000084631, Cr1l, Gm37887, ENSMUSG00000099208, Akap12, Gm21781, Dcph1, Syne1, ENSMUSG00000096553, Mtrf1l,
Tab2, Adgb, Rab32, ENSMUSG00000080519, Gm48721, Gm48723, Gm48724, Utrn, Phactr2, Hivep2, Gm48843, ENSMUSG00000019865, Vta1, Gm47769, Ccdc28a, ENSMUSG00000096977, Ifngr1, Bclaf1, ENSMUSG00000069713, Mtfr2, Gm29323, Sgk1, ENSMUSG00000044268, ENSMUSG00000097352, Slc2a12,
Mir7663, Gm47787, Snora33, ENSMUSG00000080486, Rps12, Gm23130, Taar6, Taar8a, Gm40614, Enpp3, Mir6905, Gm47830, Gm8709, Arhgap18, Mtcl3, ENSMUSG00000056316, ENSMUSG00000110776, Gm47693, Zup1, Rwdd1, Gm48045, Trappc3l, Dse, Tspyl1, Tspyl4,
Frk, ENSMUSG00000088925, Fam229b, Gm48486, Traf3ip2, Gm16364, Traf3ip2os1, Slc16a10, Rpf2, Gm47867, Amd1, Wasf1, Cdc40, ENSMUSG00000090708, Gm47099, Ccdc162, Cep57l1, BC048559, Sesn1, Afg1l, Snx3, Scml4, Cd24a, 4933404K13Rik, Popdc3,
Gm15934, Gm47433, Ascc3, Dcbld1, Gm47580, Rps19-ps10, Gm47622, Cep85l, Gm47641, Gm20597, Asf1a, Mcm9, Tbc1d32, Gja1, Gm36595, Gm48053, Hsf2, 4930467K11Rik, Lims1, Ccdc138, Dnajb12, Anapc16, Ascc1, Psap, Unc5b,
Adamts14, Eif4ebp2, Sar1a, ENSMUSG00000112581, Hk1, Hk1os, Supv3l1, 4930507D05Rik, ENSMUSG00000105203, Ddx21, Gm47257, Ddx50, Rufy2, Ctnna3, 1110002J07Rik, Gm26576, Reep3, Nrbf2, 4930543I11Rik, Arid5b, Cdk1, Ank3, Mrln, Gm48023, Bicc1,
Cisd1, Gm5779, Ddt, Smarcb1, Vpreb3, ENSMUSG00000112128, Slc5a4a, Prmt2, Lss, Pttg1ip, Cfap410, Pwp2, Agpat3, ENSMUSG00000112623, 2610008E11Rik, Gm47015, Madcam1, Tpgs1, Rnf126, Wdr18, ENSMUSG00000095615, Abca7, Polr2e, Sbno2, Cirbp,
Gamt, 2310011J03Rik, Mbd3, Rexo1, Ap3d1, Sf3a2, Plekhj1, Amh, Timm13, Pias4, Dapk3, ENSMUSG00000053603, Pip5k1c, Ncln, Sirt6, Zfp873, Glt8d2, Nfyb, Gm47561, Gm4799, Gm40723, ENSMUSG00000111487, Pwp1, Rtcb, Bpifc,
Fbxo7, ENSMUSG00000097692, 4930486F22Rik, Gm18876, Hsp90b1, Ttc41, ENSMUSG00000092686, Mybpc1, Arl1, Gm4925, Nr1h4, Actr6, Slc25a3, Gm47081, Gm32468, Cdk17, Mir1931, Gm17745, Lta4h, Hal, Metap2, Tmcc3, ENSMUSG00000088608, Gm29684, 5730420D15Rik,
Mrpl42, Gm33377, Gm33543, ENSMUSG00000117008, ENSMUSG00000094523, Dcn, ENSMUSG00000112647, Gm34574, Dusp6, ENSMUSG00000090665, Gm20110, ENSMUSG00000112737, Cep290, Tmtc3, Rlig1, Ccdc59, Mettl25, Myf5, Gm36283, Osbpl8, Nap1l1, Gm30262, Gm20758, Atxn7l3b, ENSMUSG00000097185,
ENSMUSG00000089934, ENSMUSG00000096208, Tbc1d15, ENSMUSG00000087853, Rab21, ENSMUSG00000112301, Thap2, Gm46203, Rab3ip, ENSMUSG00000112627, Mdm2, Rap1b, ENSMUSG00000112470, ENSMUSG00000112535, Helb, Tmbim4, Llph, 1700006J14Rik, Mir763, Gm37505, ENSMUSG00000112757, Msrb3, ENSMUSG00000086522, Gm16166, ENSMUSG00000093030
